CD28 (Homo sapiens): relations recorded in MSigDB transcription factor motif sets

CD28 has its expression controlled by CBFA2T2; CBFA2T3; RUNX1.